Klf9 (Kruppel-like transcription factor 9)
Mus musculus, TransmiR v3, ChIP-seq

Level 1: binding at a predicted promoter (5):
- mmu-mir-5615-1
- mmu-mir-6994
- mmu-mir-6977
- mmu-mir-101c
- mmu-mir-678

Level 2: binding at a promoter supported by high-throughput data (8):
mmu-mir-26a-2, mmu-mir-339, mmu-mir-343, mmu-mir-5098, mmu-mir-546, mmu-mir-6931, mmu-mir-7009, mmu-mir-7647
